Organism: Sus scrofa
Source: Gene Ontology annotations
Aspect: molecular function
Evidence codes: IBA biological aspect of ancestor; IEA electronic annotation

Genes annotated directly (3):
- PNPLA3 (patatin like phospholipase domain containing 3): enables, IBA; IEA
- PNPLA2 (patatin like phospholipase domain containing 2): enables, IBA; IEA
- PNPLA4 (patatin like domain 4, phospholipase and triacylglycerol lipase): enables, IBA

GO term: diolein transacylation activity
Catalysis of the reaction: diolein + mono-olein = triolein + glycerol. Mono-olein, also known as mono-oleoylglycerol, is the monoglyceride formed from oleic acid, 9-octodecenoic acid; diolein is also known as dioleoylglycerol, and triolein as trioleoylglycerol and olein.
Identifier: GO:0051265
Synonyms: acyl-CoA-independent diolein transacylation; dioleoylglycerol O-acyltransferase activity; dioleoylglycerol transacylase activity; DOG transacylation
Parent terms: is a acylglycerol O-acyltransferase activity
